super elongation complex
Arabidopsis thaliana, Gene Ontology annotations

A transcription elongation factor complex that increases the overall rate of RNA polymerase II transcription elongation by suppressing transient polymerase pausing. At minimum, the complex contains a transcription factor of the ELL family, an EAF protein, and an AFF family protein or distant relative and most likely also P-TEFb and AF9 or ENL. The complex is conserved from yeast to humans. In Schizosaccharomyces pombe it contains Ell1, Eaf1, and Ebp1, but it is absent from S. cerevisiae.

Identifier: GO:0032783
Parent terms: is a transcription elongation factor complex
Aspect: cellular component
Evidence codes: IEA electronic annotation

Genes annotated directly (2):
- AT5G38050 (RNA polymerase II transcription elongation factor): part of, IEA
- AT1G71080 (RNA polymerase II transcription elongation factor): part of, IEA
